Gene list: PMC6145927-41467 2018 5729 MOESM6 ESM.xlsx-Breast Phenotype Genesets-Prat2010 ClaudLowPredictor 9CellLines UP
Species: Homo sapiens
Database: Enrichr library Rummagene signatures
Study: PMC6145927
Set type: gene sets mined from supplementary tables of open-access papers
Resource: https://rummagene.com/

Labelled up (430):
ABCC4, ACOT9, ACSL4, ACTN1, ACTR1A, ADAM12, ADGRL3, ADH5, ADM, ADORA2B, ADSL, AHNAK2, AKAP12, AKR1B1, ANKRD28, ANPEP, ANXA1, ANXA5, AOX1, AP1S2, APOBEC3B, APOBEC3D, APOBEC3F, APOBEC3G, APOBEC3H,
ARHGAP17, ARHGEF10, ARID4A, ARL2, ARSJ, ATAD3A, ATAD3B, ATAD3C, AXL, BAG2, BASP1, BATF3, BDNF, BFAR, BIN1, BIN3, BMP1, BNC2, CAMK1, CAPG, CAV1, CAV2, CAVIN2, CBX5, CCDC88A,
CCN1, CCN2, CCNB1, CCNH, CD320, CD70, CDC20, CDCA3, CDH11, CDH13, CDH2, CDH4, CDH6, CDKN2C, CISD1, CKS2, CLIC1, CLIP3, COL3A1, COL4A1, COL5A1, COL5A2, COL6A2, COLGALT1, COMMD4,
COPS3, COPS8, CORO1C, CPOX, CRTAP, CSPG4, CSRP2, CTDNEP1, CTNNAL1, CTSB, CTSL, CTSV, DAB2, DACT1, DCBLD2, DCN, DDR2, DEF8, DENND5A, DEPDC1, DKK3, DLC1, DNAJB4, DNAJC8, DNMBP,
DOCK10, DOK1, DPY19L1, DPYD, DPYSL2, DRAP1, DSE, DVL2, DYNC1H1, DYRK3, DZIP1, EBNA1BP2, ECHDC1, EFEMP2, EHBP1, EID1, EIF3G, EIF4A1, EIF5A, EIF5AL1, ELK3, EMP3, EPHA2, EPHA3, ETV5,
EVI2A, F2R, FADS3, FAM32A, FAM50A, FARSA, FAT4, FBN1, FBXL7, FERMT2, FGF2, FKBP14, FLNC, FLRT2, FOSL1, FOXD1, FSD1, FSTL1, FSTL3, FYN, FZD2, GADD45A, GADD45GIP1, GAS1, GBE1,
GEM, GEMIN6, GFPT2, GJA1, GJC1, GLIPR1, GNAI2, GNG11, GNPDA1, GPN2, GPR176, GPS2, GSDME, GSTO1, GTF2F1, GTF2F2, GTSE1, GYPC, HACD1, HARS1, HBE1, HEXB, HJURP, HMOX1, HNRNPDL,
HNRNPM, HOXA4, HRH1, HS3ST3A1, HSD17B11, IFFO1, IGF2BP2, IGF2BP3, IGFBP6, IGFBP7, IL11, IL13RA2, IL6, IL7R, ITGA4, ITGA5, ITSN1, KANK2, KAT2B, KIFC3, LAPTM5, LARP6, LDHB, LDHC, LGALS1,
LHFPL2, LHFPL6, LIFR, LOX, LOXL2, LPAR1, LSM7, LUM, LY96, MAD1L1, MAGEC2, MAP4, MAP4K4, MAP7D3, MC1R, MCTP1, MED27, MET, MGAT2, MICA, MICAL1, MICB, MITF, MMP14, MMP2,
MMP3, MPDU1, MPP1, MRM3, MSN, MT1X, MT2A, MTCL1, NAP1L1, NCAPG, NECTIN3, NEDD4, NHEJ1, NLGN1, NMT2, NNMT, NPC2, NPM1, NPM3, NPTX2, NR3C1, NRG1, NRP2, NT5E, NUDC,
NUP88, ODC1, OSMR, OSTM1, P3H1, P3H2, P3H3, PALM2AKAP2, PARP3, PBK, PCDH9, PCOLCE, PDCD5, PDGFC, PDGFRA, PDGFRB, PDLIM7, PFAS, PFDN1, PFN1, PGAM1, PGAM4, PGF, PHLDA1, PID1,
PIK3CD, PIMREG, PIN1, PKD2, PKIG, PLAC8, PLAU, PLIN3, PLK1, PLOD1, PLPP1, PMP22, PNMA2, POGLUT2, POLR3D, POSTN, PPARG, PPRC1, PROCR, PROS1, PRPF8, PRR16, PRR3, PRRX1, PSMG1,
PTGES3, PTPRG, PTTG1, PTTG2, PTTG3P, PTX3, QKI, RAB27A, RAB32, RAB8B, RANGRF, RARS1, RBFOX2, RBMS3, RCN3, RFTN1, RGS17, RGS20, RHOQ, RNF25, RPP14, RRP9, RTL8A, RTL8B, RTL8C,
S100A3, SACS, SAFB2, SATB2, SDCBP, SEC13, SEC23A, SENP3, SERPINE1, SF3A3, SGCB, SGK1, SH2B3, SH3BGRL3, SHISAL1, SHOX2, SLC16A7, SLC20A1, SLC2A14, SLC2A3, SLC35G2, SLC39A14, SLFN12, SLFN12L, SLIT2,
SNAI2, SNAPC1, SNCA, SNRNP40, SNX7, SOAT1, SPAG7, SPARC, SPDL1, SPOCK1, SPRY2, SQSTM1, SRGN, SRPX, SRSF6, ST3GAL2, ST3GAL6, STK10, STX2, SUMF2, SUSD5, SYDE1, SYNC, TAF9, TCEAL9,
TFPI, TFPI2, TGFB1, TGFBI, TGFBR2, THG1L, THOC6, THOP1, THY1, TIMM44, TIMM8A, TIMP1, TIPIN, TMED1, TMEM158, TMEM43, TMEM47, TMPRSS15, TNFRSF1A, TNPO1, TOX, TPM2, TPM4, TPST1, TRAF3,
TRAM2, TRIO, TRMT1, TTC1, TUBA3C, TUBA3D, TUBB3, TUBB6, TWIST1, TXNDC15, UBE2S, UPP1, UROD, USE1, UTP11, VCAN, VCL, VEGFC, VIM, WDR12, WDR46, WIPF1, WLS, WNT5B, WRAP53,
ZEB1, ZEB2, ZFPM2, ZMYM6, ZWILCH
